Organism: Homo sapiens
Source: Harmonizome dataset GeneRIF Biological Term Annotations
Set type: biological term
Association: gene-biological term associations from literature-supported statements describing functions of genes
Measurement: association by literature curation

Genes (10):
HDAC8, KCNE1, KCNQ1, MYC, NIPBL, PDS5B, RAD21, SMC1A, SMC3, TNKS

Gene set: lange
